Relations of Homo sapiens RBM47 in curated interaction databases, through Pathway Commons

RBM47 interacts with A1CF (BioGRID) [PMID 29395067]; ACOT8 (BioGRID) [PMID 29395067]; AGO2 (BioGRID) [PMID 29395067]; AKAP1 (BioGRID) [PMID 34079125]; ALG13 (BioGRID) [PMID 29395067]; ANKHD1 (BioGRID) [PMID 29395067]; APOBEC3B (BioGRID) [PMID 33961781]; APOBEC3F (BioGRID) [PMID 33961781]; ATM (IntAct/BioGRID) [PMID 26496610]; ATP5MG (BioGRID) [PMID 29395067]; ATXN2 (BioGRID) [PMID 29395067, 33961781]; BICC1 (BioGRID) [PMID 29395067]; C10orf55 (IntAct/BioGRID) [PMID 32296183]; C10orf88 (BioGRID) [PMID 33961781]; C1orf94 (IntAct/BioGRID) [PMID 25416956, 32296183]; CAMK2A (IntAct/BioGRID) [PMID 32296183]; CASC3 (BioGRID) [PMID 29395067]; CELF1 (BioGRID) [PMID 29395067]; CELF2 (BioGRID) [PMID 29395067]; CELF5 (IntAct/BioGRID) [PMID 32296183]; CEP85 (BioGRID) [PMID 29395067]; CIT (BioGRID) [PMID 31586073]; CLPP (BioGRID) [PMID 29395067]; CPEB4 (BioGRID) [PMID 29395067]; CPNE2 (BioGRID) [PMID 33961781].
RBM47 interacts with CSDE1 (BioGRID) [PMID 29395067]; DAZAP1 (BioGRID) [PMID 29395067]; DAZL (BioGRID) [PMID 29395067]; DDX28 (BioGRID) [PMID 33961781]; DERL1 (BioGRID) [PMID 29395067]; DHX30 (BioGRID) [PMID 33961781]; DTX2 (BioGRID) [PMID 35198878]; DYRK2 (BioGRID) [PMID 33961781]; ECT2 (BioGRID) [PMID 31586073]; EIF2B1 (BioGRID) [PMID 29395067]; EIF4ENIF1 (BioGRID) [PMID 29395067]; ELAVL1 (BioGRID) [PMID 19322201, 29395067]; ELAVL2 (BioGRID) [PMID 33961781]; EPN2 (BioGRID) [PMID 33961781]; EPN3 (BioGRID) [PMID 33961781]; ESR2 (IntAct) [PMID 21182203]; ESRP2 (BioGRID) [PMID 29395067]; FADS2 (BioGRID) [PMID 29395067]; FAM120A (BioGRID) [PMID 29395067, 33961781]; FARP1 (BioGRID) [PMID 29395067]; FASTKD2 (BioGRID) [PMID 33961781]; FNDC3B (BioGRID) [PMID 29395067]; FUBP3 (BioGRID) [PMID 29395067]; G3BP2 (BioGRID) [PMID 29395067]; HDLBP (BioGRID) [PMID 36244648].
RBM47 interacts with HELZ (BioGRID) [PMID 29395067, 33961781]; HERC5 (BioGRID) [PMID 33961781]; HIVEP1 (BioGRID) [PMID 32296183]; HNRNPC (BioGRID) [PMID 33961781]; HNRNPF (BioGRID) [PMID 29395067]; HNRNPL (BioGRID) [PMID 33961781]; HSFY1 (BioGRID) [PMID 25416956]; HSFY2 (BioGRID) [PMID 25416956]; IARS2 (BioGRID) [PMID 29395067]; IGF2BP1 (BioGRID) [PMID 29395067]; IGF2BP2 (BioGRID) [PMID 29395067, 33961781]; IGF2BP3 (BioGRID) [PMID 29395067, 33961781]; INS (BioGRID) [PMID 32457219]; KIF14 (BioGRID) [PMID 31586073]; LARP1 (BioGRID) [PMID 33961781]; LARP1B (BioGRID) [PMID 33961781]; LARP4 (BioGRID) [PMID 29395067, 33961781]; LARP4B (BioGRID) [PMID 29395067]; LMO7 (BioGRID) [PMID 33961781]; LSM12 (BioGRID) [PMID 29395067]; LSM14A (BioGRID) [PMID 29395067]; MALAT1 (BioGRID) [PMID 28973437]; MALSU1 (BioGRID) [PMID 33961781]; MB21D2 (BioGRID) [PMID 33961781]; MBNL1 (BioGRID) [PMID 29395067].
RBM47 interacts with MBNL2 (BioGRID) [PMID 29395067]; MCRIP1 (BioGRID) [PMID 29395067]; MCRIP2 (BioGRID) [PMID 29395067]; MEX3A (BioGRID) [PMID 29395067]; MEX3D (BioGRID) [PMID 29395067]; MIR16-1 (BioGRID) [PMID 28431233]; MIR29A (BioGRID) [PMID 28431233]; MIR29B1 (BioGRID) [PMID 28431233]; MIRLET7E (BioGRID) [PMID 28431233]; MIRLET7F1 (BioGRID) [PMID 28431233]; MKRN2 (BioGRID) [PMID 29395067]; MOV10 (BioGRID) [PMID 33961781]; MRPL15 (BioGRID) [PMID 33961781]; MRPL16 (BioGRID) [PMID 29395067]; MRPL3 (BioGRID) [PMID 33961781]; MRPL42 (BioGRID) [PMID 33961781]; MRPL44 (BioGRID) [PMID 33961781]; MRPS11 (BioGRID) [PMID 33961781]; MRPS18A (BioGRID) [PMID 33961781]; MRPS2 (BioGRID) [PMID 29395067]; MRPS24 (BioGRID) [PMID 33961781]; MRPS25 (BioGRID) [PMID 33961781]; MRPS26 (BioGRID) [PMID 33961781]; MRPS33 (BioGRID) [PMID 33961781]; MRPS5 (BioGRID) [PMID 33961781].
RBM47 interacts with MRPS7 (BioGRID) [PMID 33961781]; MRPS9 (BioGRID) [PMID 33961781]; MSI1 (BioGRID) [PMID 29395067]; MTERF3 (BioGRID) [PMID 33961781]; N4BP2 (BioGRID) [PMID 29395067]; NCBP1 (BioGRID) [PMID 33961781]; NGRN (BioGRID) [PMID 33961781]; NOP9 (BioGRID) [PMID 33961781]; NUDT19 (BioGRID) [PMID 29395067]; NUP35 (BioGRID) [PMID 32344865]; NUTM2F (BioGRID) [PMID 32296183]; OTUD4 (BioGRID) [PMID 29395067]; OTX2 (IntAct/BioGRID) [PMID 32296183]; PABPC1 (BioGRID) [PMID 29395067]; PABPC4 (BioGRID) [PMID 29395067]; PATL1 (BioGRID) [PMID 29395067]; PCBP1 (BioGRID) [PMID 29395067]; PCBP3 (IntAct/BioGRID) [PMID 32296183]; PEG10 (BioGRID) [PMID 29395067]; PFDN1 (BioGRID) [PMID 29395067]; PHAX (BioGRID) [PMID 33961781]; PICALM (BioGRID) [PMID 33961781]; PIK3C2A (BioGRID) [PMID 29395067, 33961781]; PIP (BioGRID) [PMID 33961781]; PRR13 (IntAct/BioGRID) [PMID 32296183].
RBM47 interacts with PRR3 (BioGRID) [PMID 33961781]; PRRC2A (BioGRID) [PMID 29395067]; PRRC2B (BioGRID) [PMID 29395067]; PRRC2C (BioGRID) [PMID 29395067]; PTBP3 (BioGRID) [PMID 29395067]; PTCD1 (BioGRID) [PMID 33961781]; PTDSS1 (BioGRID) [PMID 29395067]; PUM1 (BioGRID) [PMID 29395067, 33961781]; PUM2 (BioGRID) [PMID 29395067, 33961781]; QKI (BioGRID) [PMID 29395067]; R3HDM1 (BioGRID) [PMID 29395067]; R3HDM2 (BioGRID) [PMID 29395067]; RAF1 (BioGRID) [PMID 36244648]; RALBP1 (BioGRID) [PMID 33961781]; RAVER1 (BioGRID) [PMID 29395067]; RBFOX1 (IntAct/BioGRID) [PMID 32296183]; RBM19 (BioGRID) [PMID 33961781]; RBM45 (BioGRID) [PMID 33961781]; RBM46 (BioGRID) [PMID 33961781]; RBMS1 (BioGRID) [PMID 29395067]; RBMS2 (BioGRID) [PMID 29395067]; RBMXL1 (BioGRID) [PMID 33961781]; RBPMS (BioGRID) [PMID 29395067]; RC3H1 (BioGRID) [PMID 29395067]; RC3H2 (BioGRID) [PMID 29395067].
RBM47 interacts with RCC1L (BioGRID) [PMID 33961781]; RNF2 (BioGRID) [PMID 24457600]; RPL17 (BioGRID) [PMID 33961781]; RPS2 (BioGRID) [PMID 29395067]; RPS27A (BioGRID) [PMID 33961781]; RPS6 (BioGRID) [PMID 33961781]; RPUSD3 (BioGRID) [PMID 33961781]; SCAMP3 (BioGRID) [PMID 29395067]; SEC63 (BioGRID) [PMID 29395067]; SECISBP2 (BioGRID) [PMID 29395067]; SFXN1 (BioGRID) [PMID 29395067]; SLC25A4 (BioGRID) [PMID 29395067]; SLC25A5 (BioGRID) [PMID 29395067]; SLC25A6 (BioGRID) [PMID 29395067]; SMAP2 (BioGRID) [PMID 29395067]; SMARCAD1 (BioGRID) [PMID 29395067]; SMG5 (BioGRID) [PMID 29395067]; SMG7 (BioGRID) [PMID 29395067]; SRP68 (BioGRID) [PMID 33961781]; STAMBPL1 (BioGRID) [PMID 33961781]; STAU2 (BioGRID) [PMID 33961781]; SUGP2 (BioGRID) [PMID 33961781]; SUPV3L1 (BioGRID) [PMID 33961781]; SYNJ1 (BioGRID) [PMID 33961781]; TDRD3 (BioGRID) [PMID 29395067].
RBM47 interacts with TIAL1 (BioGRID) [PMID 29395067]; TM9SF3 (BioGRID) [PMID 29395067]; TMEM209 (BioGRID) [PMID 29395067]; TNRC6B (BioGRID) [PMID 29395067]; TOP3B (BioGRID) [PMID 29395067]; TRIM11 (BioGRID) [PMID 33961781]; TRIM25 (BioGRID) [PMID 29117863]; TRUB2 (BioGRID) [PMID 33961781]; TUBA1C (BioGRID) [PMID 29395067]; TUT4 (BioGRID) [PMID 29395067]; TYMS (BioGRID) [PMID 29395067]; UBAC2 (BioGRID) [PMID 29395067]; UBAP2 (BioGRID) [PMID 29395067]; UBAP2L (BioGRID) [PMID 29395067]; UCP3 (BioGRID) [PMID 30295819]; UPF1 (BioGRID) [PMID 29395067, 33961781]; VIRMA (BioGRID) [PMID 29507755]; YARS2 (BioGRID) [PMID 33961781]; YTHDC1 (BioGRID) [PMID 33961781]; YTHDF1 (BioGRID) [PMID 29395067]; YTHDF2 (BioGRID) [PMID 29395067]; YTHDF3 (BioGRID) [PMID 29395067]; ZC3H7A (BioGRID) [PMID 29395067]; ZCCHC24 (BioGRID) [PMID 29395067]; ZCCHC3 (BioGRID) [PMID 33961781].
RBM47 interacts with ZCRB1 (BioGRID) [PMID 33961781]; ZFR (BioGRID) [PMID 33961781]; ZNF326 (BioGRID) [PMID 33961781]; ZNF385C (IntAct/BioGRID) [PMID 32296183].